Organism: Homo sapiens
Source: TargetScan Human 7.2
Method: predicted from conserved seed matches in 3' UTRs; 8mer sites are usually the strongest, then 7mer-m8 and 7mer-A1

Predicted targets whose best site is 7mer-a1 (1024):
AACS, AAK1, ABCB11, ABHD13, ABRAXAS2, ABTB1, ABTB2, AC003102.1, AC006372.1, AC010441.1, AC068987.1, ACHE, ACOT13, ACTN2, ACVRL1, ADAM12, ADAM32, ADCY2, ADGRF2P, ADGRL1, AEBP1, AEBP2, AF196779.12, AFAP1L1, AFM,
AGGF1, AGO3, AGPAT3, AHNAK2, AIFM2, AJAP1, AJUBA, AK8, AKAP19, AKIRIN1, AKT2, ALDH16A1, ALDH1A2, ALDH4A1, ALKBH5, ALPK3, ALX4, AMH, ANGPTL2, ANKRD12, ANKRD2, ANKRD28, ANKRD46, ANKZF1, ANO8,
AOC1, AP1G2, AP2M1, AP2S1, AP3D1, APBA1, APLP1, APOA2, APOC1, APOC3, AQP5, AQP6, ARHGAP31, ARHGEF18, ARID5A, ARL13B, ARL4C, ARNT2, ASB12, ASPRV1, ASXL2, ATG13, ATG14, ATP10A, ATP11A,
ATP1B4, ATP2B2, ATP5F1B, ATP5PB, ATP5PO, ATP6V0D1, ATP6V1C2, ATP9A, AZIN1, B3GNT5, B4GALT5, BACE1, BACH1, BARX1, BCAP31, BCAS3, BCAS4, BCL10, BCL2L11, BCLAF1, BLTP3B, BLVRB, BLZF1, BMP2K, BMP7,
BPIFA2, BRSK2, BRWD3, C10orf62, C19orf53, C19orf73, C19orf84, C1orf167, C1orf226, C1orf35, C1QTNF12, C1QTNF4, C20orf144, C20orf96, C21orf91, C22orf23, C2CD4C, C6orf15, C6orf47, C8A, CABP2, CADPS2, CALD1, CALM3, CALN1,
CAMK1D, CAMK2A, CAMK2N1, CAMKK1, CAND1, CANT1, CAPN6, CARHSP1, CASP16P, CAT, CATSPER4, CAVIN1, CCDC124, CCDC134, CCDC160, CCDC167, CCDC3, CCDC9, CCND2, CCNG2, CCNJL, CCNO, CCNT2, CCT6A, CD22,
CD248, CD2AP, CD2BP2, CD3D, CD69, CDC27, CDC37L1, CDC42BPA, CDC42BPG, CDC42EP2, CDC42EP3, CDCA7L, CDK5RAP2, CDK6, CDKAL1, CELSR1, CEP135, CFAP119, CFL2, CGB1, CGREF1, CHMP4A, CHN1, CHST10, CIDEB,
CIZ1, CLDN11, CLDN4, CLEC11A, CLEC16A, CLEC1B, CLGN, CLIP2, CLPB, CLSTN1, CNBP, CNFN, CNIH1, CNIH4, CNN1, CNN2, CNOT12, CNTNAP2, COL19A1, COL26A1, COL9A1, COX10, COX7A2, COX8A, CPA4,
CPLX1, CSDC2, CSE1L, CSGALNACT2, CSRNP1, CSRP3, CST6, CTNNBIP1, CTRC, CTSB, CTSF, CTTNBP2, CUL3, CUL4B, CXADR, CYB5R4, CYP2D6, CYSRT1, CZIB, DBN1, DCAF4, DCDC2, DCDC2B, DCLK2, DCTN3,
DCUN1D1, DCUN1D5, DCXR, DDA1, DDB2, DDI2, DDIT4L, DDX31, DDX5, DES, DESI1, DFFB, DGKG, DIRAS1, DMAC1, DNAAF9, DNAJA2, DNAJC3, DNAJC4, DOCK11, DOCK2, DPAGT1, DPEP1, DPM2, DPP8,
DSP, DTNBP1, DTX2, DTX4, DUS1L, DUS2, DYNLT4, EBF4, ECH1, EDNRB, EEF1A2, EFEMP2, EHBP1L1, EIF1, EIF1B, EIF2B2, EIF2B3, ELANE, ELF3, ELFN2, ELL, ELOVL4, EMC9, EMD, EMID1,
EML3, ENG, ENSG00000249590, ENSG00000258465, ENSG00000263020, ENSG00000269547, ENTPD7, EPS8, EPX, ERF, ETFB, ETNK1, ETV5, EVPL, EXD1, F2, FAM135B, FAM174C, FAM184B, FAM20C, FAM221B, FAM81A, FAT2, FBXL17, FBXO22,
FBXO32, FBXO36, FBXO41, FBXO9, FCER1G, FCRLA, FDX2, FGF10, FHIP2B, FHL2, FHL3, FIBP, FKBP4, FLCN, FLG2, FLYWCH1, FMOD, FNDC4, FNIP1, FNIP2, FOSB, FOXN1, FOXP3, FSTL1, FSTL4,
FTO, FUT9, FXYD1, G6PC3, GAB2, GADD45G, GANAB, GARIN1A, GBX2, GCHFR, GDAP1L1, GDI1, GET4, GFPT1, GFRA2, GFUS, GGCX, GGN, GGT1, GHRH, GINS2, GLCE, GLIS2, GLRA3, GLRX2,
GM2A, GMPR, GNA12, GNA13, GNAT1, GNG7, GOLGA3, GOT2, GPR12, GPR153, GPR26, GPR37L1, GPRC5A, GPX2, GPX5, GRAMD2B, GRB7, GRIK4, GRINA, GRP, GRWD1, GSC, GSDMD, GSTO2, GSTP1,
H2AJ, H3-3B, H6PD, HACL2, HADHA, HAPLN2, HARS1, HAX1, HBZ, HCN2, HCRT, HDAC3, HDAC7, HDX, HECTD4, HEG1, HERC3, HEY2, HGFAC, HIC1, HID1, HIP1R, HLA-DMA, HLA-DQA1, HLA-DQA2,
HLA-DRA, HNRNPA3, HNRNPC, HNRNPU, HOXB8, HOXD12, HOXD13, HOXD9, HSPA12B, HSPA5, HSPB6, HYPK, IBTK, ICAM3, IDE, IFIT3, IFT20, IGF2, IGLON5, IL10RA, IL1R1, IL1RAPL1, IL1RN, ILK, IMPA2,
INAFM1, INF2, INSL5, INSRR, INSYN2B, INTS3, IQCF6, IRF3, ISM2, ITGA5, ITGB7, ITPKC, JAKMIP2, JUP, KAT5, KAZALD1, KBTBD13, KCNC4, KCNH1, KCNIP1, KCNJ5, KCNJ6, KCNK12, KCNK5, KCTD12,
KDELR3, KDM4A, KGD4, KIDINS220, KIF17, KIF2C, KIF3A, KIF3C, KISS1, KLF10, KLF11, KLF15, KPRP, KRT1, KRT17, KRT19, KRT23, KRT3, KRT34, KRT35, KRT36, KRT7, KRT72, KRT73, KRT83,
KRT86, KRTAP10-2, KRTAP3-2, KRTDAP, LAMB2, LBX1, LCE1B, LCE5A, LCNL1, LDLRAD4, LEPROTL1, LETMD1, LGALS1, LHB, LIMK1, LIPT2, LMBR1L, LMF2, LMNB2, LPIN2, LPP, LRATD1, LRATD2, LRCH4, LRMDA,
LRRC15, LRRC20, LRTM2, LSM12, LSM3, LTA, LTBP3, LURAP1L, LUZP1, LY6G5B, LYRM4, MAF1, MAFK, MAML1, MAP1A, MAP1LC3B, MAP2K6, MAP3K3, MAPK11, MAPK15, MARCHF7, MARCHF8, MAZ, MBD2, MBOAT2,
MBTPS2, MCCD1, MCFD2, MDK, MED27, MEPCE, MIA3, MICOS13, MIMS2, MIR1915HG, MISP3, MKRN2, MLC1, MLXIP, MLXIPL, MMGT1, MN1, MOBP, MORN2, MPC1, MPP1, MPPED1, MRPL24, MRPL57, MRPS18B,
MRPS21, MS4A2, MSN, MT3, MTA3, MTBP, MTFP1, MUSTN1, MXRA8, MYBPC3, MYH9, MYO10, MYO16, MYO1D, MYO1F, N4BP1, NAA10, NAGA, NAT10, NAT16, NAXE, NBEAL2, NDFIP2, NDRG1, NDRG2,
NDUFA3, NDUFV1, NECAB3, NEK8, NEURL4, NEUROD2, NEUROD4, NFASC, NFATC1, NFATC2, NFIX, NFYA, NFYB, NHERF2, NIBAN1, NINJ1, NIPAL1, NISCH, NKAPD1, NKIRAS2, NKPD1, NLN, NME1-NME2, NME2, NOP56,
NOTCH1, NPM2, NR6A1, NRG2, NRGN, NRIP3, NRXN3, NSF, NSUN4, NT5E, NTN5, NUDCD3, NUDT14, NUDT3, NUMBL, NUP50, NUP58, NUPR1, NUS1, NUTF2, OCM, OCM2, ODAD3, OMP, OSBPL7,
OSER1, OSGEP, OTOP2, OTUD3, OTUD4, OTUD5, P2RX1, P2RX2, P2RX5, P3H3, PACS2, PALM2, PAQR7, PAXBP1, PCDH1, PCED1A, PCNP, PCP4L1, PCSK1, PCSK1N, PDCD6, PDE1B, PDHB, PDIA3, PDK3,
PEG3, PELO, PELP1, PEMT, PEPD, PERM1, PERP, PEX3, PFDN1, PFKFB3, PGLYRP1, PGLYRP2, PHEX, PHF3, PHLDB1, PI3, PIAS2, PIK3C3, PIK3R3, PIP4K2C, PIP5KL1, PJA2, PLA2G15, PLCB3, PLEC,
PLEKHA6, PLEKHO2, PLIN4, PLRG1, PMEPA1, PNCK, PNKP, PNPLA6, POC1B, PODNL1, POGK, POLR2C, PPFIA4, PPP1R13B, PPP1R37, PPP1R3B, PPP1R7, PPP1R9A, PPP2R2C, PPP6C, PPP6R2, PRAF2, PRDM16, PRDX2, PRG2,
PRICKLE2, PRKACA, PRKAR2B, PRKCSH, PRMT1, PRND, PRPF38B, PRR36, PRRT2, PRSS36, PSAP, PSD4, PSENEN, PSMC1, PSMD11, PSMD12, PSMD8, PSME1, PSMF1, PTGES2, PTGFRN, PTP4A3, PTPN1, PTPN5, PTPRT,
PTTG1IP, PWWP2A, PXN, QTRT2, RAB2A, RAB3A, RAB3C, RAB4A, RAC3, RALY, RAP1GAP2, RASL11B, RASSF8, RAVER2, RBM41, RBP1, RCN3, RCVRN, RDX, REEP2, RELB, REPS1, REXO1, RFLNB, RFTN1,
RFX1, RFXANK, RIC3, RMND5A, RNASE3, RNASE6, RNASEH2C, RNF141, RNF144B, RNF170, RNF180, RNF25, RNF31, RNF39, RNF4, ROBO3, ROR2, RP11-527L4.2, RPL10, RPL11, RPL36A, RPL37, RPL9, RPP25, RSPO3,
RUSC1, RWDD4, SAMD9L, SAP25, SAR1B, SARS2, SASH3, SCD5, SCN2B, SCN5A, SCRN1, SCT, SDR39U1, SELPLG, SEMA4F, SENP2, SERINC3, SERP1, SERPINA5, SERPINB1, SERPINB5, SERPINF1, SESTD1, SETD9, SEZ6L2,
SFXN5, SGCB, SGCG, SGO1, SGSM2, SGTB, SH3BP2, SH3RF2, SHC3, SHISA9, SIRT6, SIX6, SKIC3, SLAMF9, SLC16A10, SLC16A3, SLC16A6, SLC16A9, SLC17A7, SLC1A5, SLC22A14, SLC25A34, SLC27A4, SLC30A3, SLC30A4,
SLC35A1, SLC4A1, SLC67A1, SLC6A17, SLC6A8, SLC7A7, SLC8A1, SLIT2, SLX1A, SLX4, SMARCA5, SMG1, SMG6, SMIM3, SMURF1, SMURF2, SND1, SNHG32, SNORC, SNRPB2, SNRPE, SNRPF, SNX30, SORL1, SP1,
SPCS3, SPHAR, SPHK2, SPMIP4, SPOUT1, SRBD1, SREK1IP1, SRSF7, SSBP2, SSBP3, SSX2IP, ST3GAL3, STAB2, STAC, STARD10, STAT5B, STIM1, STIMATE, STIMATE-MUSTN1, STIP1, STK11, STK24, STK40, STRIP2, STRN3,
STX16, STX17, SUB1, SV2A, SWT1, SYNGR3, SYNRG, TAC3, TAF7L, TAGAP, TBC1D1, TBC1D12, TBC1D19, TBC1D4, TBX15, TBX19, TCAP, TCERG1, TDG, TDRD9, TECPR2, TEF, TENT5B, TEX44, TFPT,
TGM7, TH, THBS1, THBS4, THOC1, THSD4, THY1, TIMM17A, TIMM50, TIMP2, TLN1, TMED6, TMEM119, TMEM120B, TMEM125, TMEM163, TMEM170B, TMEM222, TMEM252, TMEM33, TMEM40, TMEM50B, TMEM79, TMEM82, TMF1,
TMIGD3, TMPRSS9, TNFRSF4, TNIK, TNKS2, TOM1L2, TOPBP1, TOR1B, TP53, TPM3, TRIM9, TRIP11, TRPM7, TSN, TSPAN15, TSPAN17, TSPAN33, TSPAN6, TSSK6, TTC23L, TTC36, TTLL12, TTPAL, TTR, TULP1,
TUT1, TWF1, TWIST1, TXN, TXNDC5, TXNL1, UBAC2, UBE2E3, UBE2H, UBE2K, UBE2Z, UBP1, UNC93B1, UQCRC1, UQCRQ, USF2, USP28, USP30, USP36, USP45, VAC14, VAMP2, VAPA, VCL, VCP,
VIPR1, VKORC1, VPS28, VPS35, VPS37A, VPS8, VSIG8, VTN, VWA5B2, VWF, WDFY1, WDR37, WDR45, WDR81, WFDC2, WNK4, WNT7B, WNT9B, WRNIP1, WWP2, XRRA1, YAF2, YEATS2, YIF1B, YLPM1,
YY1, ZBTB4, ZBTB7A, ZC3H15, ZC3H3, ZDHHC3, ZFP36L2, ZFP62, ZFTRAF1, ZFYVE26, ZGLP1, ZKSCAN1, ZMAT2, ZMAT4, ZNF24, ZNF281, ZNF385A, ZNF449, ZNF496, ZNF516, ZNF618, ZNF750, ZNF777, ZNF787

Predicted targets whose best site is 7mer-m8 (100):
- METTL9 (methyltransferase 9, His-X-His N1(pi)-histidine)
- DCX (doublecortin)
- LIFR (LIF receptor subunit alpha)
- DSE (dermatan sulfate epimerase)
- TRHDE (thyrotropin releasing hormone degrading enzyme)
- PBOV1 (prostate and breast cancer overexpressed 1)
- DYRK2 (dual specificity tyrosine phosphorylation regulated kinase 2)
- ACVR1C (activin A receptor type 1C)
- ZSCAN29 (zinc finger and SCAN domain containing 29)
- STON1 (stonin 1)
- TMEM184A (transmembrane protein 184A)
- CCDC171 (coiled-coil domain containing 171)
- CYB5B (cytochrome b5 type B)
- PDS5A (PDS5 cohesin associated factor A)
- COL4A4 (collagen type IV alpha 4 chain)
- ESRRG (estrogen related receptor gamma)
- SLC5A8 (solute carrier family 5 member 8)
- PRKD1 (protein kinase D1)
- GMEB1 (glucocorticoid modulatory element binding protein 1)
- PPP3R1 (protein phosphatase 3 regulatory subunit B, alpha)
- UBXN7 (UBX domain protein 7)
- OSBPL2 (oxysterol binding protein like 2)
- CLVS2 (clavesin 2)
- HELZ (helicase with zinc finger)
- HDIP1 (HDAC and MIER1 interacting protein 1)
- SEM1 (SEM1 26S proteasome subunit)
- PDIK1L (PDLIM1 interacting kinase 1 like)
- HERPUD2 (HERPUD family member 2)
- SLC25A53 (solute carrier family 25 member 53)
- OPCML (opioid binding protein/cell adhesion molecule like)
- FANCM (FA complementation group M)
- FAM161A (FAM161 centrosomal protein A)
- ST7L (suppression of tumorigenicity 7 like)
- KIAA1549L (KIAA1549 like)
- SRSF1 (serine and arginine rich splicing factor 1)
- CALU (calumenin)
- FBXO3 (F-box protein 3)
- SYNCRIP (synaptotagmin binding cytoplasmic RNA interacting protein)
- TECPR1 (tectonin beta-propeller repeat containing 1)
- SERTAD4 (SERTA domain containing 4)
- RASGRF1 (Ras protein specific guanine nucleotide releasing factor 1)
- FRS2 (fibroblast growth factor receptor substrate 2)
- SLC24A2 (solute carrier family 24 member 2)
- USP14 (ubiquitin specific peptidase 14)
- LMNTD1 (lamin tail domain containing 1)
- S1PR1 (sphingosine-1-phosphate receptor 1)
- DPYSL3 (dihydropyrimidinase like 3)
- SBNO1 (strawberry notch homolog 1)
- LSMEM1 (leucine rich single-pass membrane protein 1)
- KLHL11 (kelch like family member 11)
- CDK12 (cyclin dependent kinase 12)
- SP3 (Sp3 transcription factor)
- DLL4 (delta like canonical Notch ligand 4)
- PURB (purine rich element binding protein B)
- CBX3 (chromobox 3)
- RBM27 (RNA binding motif protein 27)
- TIMM8B (translocase of inner mitochondrial membrane 8 homolog B)
- GMPPB (GDP-mannose pyrophosphorylase B)
- REPS2 (RALBP1 associated Eps domain containing 2)
- WDPCP (WD repeat containing planar cell polarity effector)
- IREB2 (iron responsive element binding protein 2)
- ISCA2 (iron-sulfur cluster assembly 2)
- FAM168A (family with sequence similarity 168 member A)
- ART4 (ADP-ribosyltransferase 4 (inactive) (Dombrock blood group))
- NUAK2 (NUAK family kinase 2)
- VSTM2B (V-set and transmembrane domain containing 2B)
- AMN (amnion associated transmembrane protein)
- FBXO11 (F-box protein 11)
- HIF1A (hypoxia inducible factor 1 subunit alpha)
- PPM1D (protein phosphatase, Mg2+/Mn2+ dependent 1D)
- FAM229B (family with sequence similarity 229 member B)
- MAPK1 (mitogen-activated protein kinase 1)
- BLOC1S5 (biogenesis of lysosomal organelles complex 1 subunit 5)
- PAPPA (pappalysin 1)
- ZNF652 (zinc finger protein 652)
- TRAF7 (TNF receptor associated factor 7)
- ERICH4 (glutamate rich 4)
- IRS1 (insulin receptor substrate 1)
- ZCCHC3 (zinc finger CCHC-type containing 3)
- LSM6 (LSM6 homolog, U6 small nuclear RNA and mRNA degradation associated)
- UFSP1 (UFM1 specific peptidase 1)
- KCNK10 (potassium two pore domain channel subfamily K member 10)
- OCIAD2 (OCIA domain containing 2)
- FBN1 (fibrillin 1)
- DTD2 (D-aminoacyl-tRNA deacylase 2)
- TSG101 (tumor susceptibility 101)
- HOXD11 (homeobox D11)
- BBS12 (Bardet-Biedl syndrome 12)
- EVI2B (ecotropic viral integration site 2B)
- SFTA3 (surfactant associated 3)
- PAK2 (p21 (RAC1) activated kinase 2)
- ZNF207 (zinc finger protein 207)
- PHLPP2 (PH domain and leucine rich repeat protein phosphatase 2)
- B4GALT6 (beta-1,4-galactosyltransferase 6)
- DRGX (dorsal root ganglia homeobox)
- MPLKIP (M-phase specific PLK1 interacting protein)
- KDM7A (lysine demethylase 7A)
- MINPP1 (multiple inositol-polyphosphate phosphatase 1)
- FBXL4 (F-box and leucine rich repeat protein 4)
- PKHD1 (PKHD1 ciliary IPT domain containing fibrocystin/polyductin)

Predicted targets whose best site is 8mer (1240):
AHSP, GFM2, HEYL, IFIT5, PAK1, MPHOSPH8, PLEKHG2, PTK7, CERCAM, HCAR2, UFC1, P2RY13, RASSF6, NOMO2, FAM13A, IFT74, SLC25A46, ENTPD5, CPNE1, PACSIN2, LYPD3, PACS1, MDGA1, HCN4, DR1,
RAB41, KRT79, EPHX2, HLTF, CNPPD1, COCH, IRX5, ENSG00000131152, YTHDF2, LHFPL1, UBTD1, KCND1, ENTREP3, LRRC40, C11orf68, AC239799.1, C16orf95, CAPRIN2, EIF4G2, GPD2, SMYD5, PFKM, SPPL2A, HOXB1, PDGFRA,
FKBP3, SDAD1, ENSG00000270466, GJB6, FRMD6, RHOG, CYP3A4, RLF, BCS1L, DGAT1, ARHGAP26, ELAVL1, LHX3, VGLL3, KCNK4, OTUB1, ICAM4, STC2, CPLANE1, KRT25, TRIM47, RMDN2, EFL1, BAZ2B, RNF130,
COMMD10, SLC22A17, MEF2D, APPBP2, SLC39A11, EEIG2, IFITM2, TNKS, CEP57L1, MGAT5, FGFR1, SOX3, STK25, CYB5D1, PAX3, PLEKHM3, ARMCX1, AKT1, STMN4, MRGPRF, RASSF7, TRIB2, ISL2, NT5C2, NTF3,
ADAMDEC1, KLK11, C11orf87, ANKH, KRT37, MYH10, EPM2AIP1, LINGO1, MYL1, ARMCX2, UBE2J1, SPINK8, AMDHD1, ETV6, GBA1, SNAI1, CYP46A1, H1-8, CASKIN1, DARS1, FAM241B, CD1A, ZG16, ARL8B, MARK4,
ACTR10, FGA, SPATA18, MPL, MYCBPAP, HEBP2, OPN5, ERO1A, NUCB2, CERS6, CNGA4, CPVL, LRRC3C, FGFBP3, CHI3L1, B3GALT4, NPW, CES4A, ASAH1, PNMA6A, GUCY1A2, NCF1, F12, PTBP2, RAB6B,
OTUD7B, MARF1, SRRM5, MASTL, GNG4, SLAMF1, CENPX, NOMO1, TROAP, AIPL1, FEZF2, NCBP2, MGA, SLC66A2, UCP3, BCKDHB, ATP1A2, MPHOSPH9, NUDT21, UACA, TSC22D3, VAT1, KRT71, SCGB1C1, AK2,
KRT5, SUV39H1, CSRP1, CSN1S1, CLDN2, DVL3, WDCP, NFIL3, RNASE1, SLC36A4, TAPT1, CADPS, NTSR2, CXCL13, CILP, GPR83, PRODH2, MINDY2, EIF4A2, SLC2A5, GALNT1, ACP5, UBE2E2, ADGRE1, PKP1,
UQCRC2, RDH10, ARFGEF1, DNASE1L2, KLHL6, FZD8, SLC30A7, HGD, PRKN, SLC7A6, NMT2, NCKAP5, GPAT4, HPR, FOXF2, UTF1, ZNF654, NCDN, DCTN5, HMOX2, FAM167B, LRP3, RTL3, ERMN, MYCBP2,
ENSG00000273217, EDAR, TCFL5, CTXN2, IL22RA2, TNNI2, PRMT2, S100A10, NHLRC4, CRIP2, UTP3, THAP1, RANBP6, FGG, IL22, MSL2, SAMD5, LRRN1, DCAF11, ZBTB20, ZC3H6, UBE3A, HCAR3, EPB41, ZFYVE27,
GDF5-AS1, MFAP4, TAS2R5, GDAP1, RGS13, IRF2BP1, CRACD, HECTD2, ADGRG4, ABHD8, PPP3CA, RIPK3, KCNN3, MYPN, MFRP, SPAG6, STX12, SLAIN2, PTGDR2, RBM46, ADGRB1, TMEM184C, EYA4, EHHADH, ETFBKMT,
POLH, NRSN2, PNPLA7, ERBB4, TBX3, RABEP2, NR5A2, NPM1, UBR1, RABGEF1, FMR1, SLMAP, SLC38A11, TMEM68, TSLIG2, PRSS22, GGPS1, HNRNPR, SSC4D, PIWIL3, MAPKBP1, SCGB2A1, TASOR, PTAR1, RBL2,
KRTAP2-4, NEDD8, EPOP, PRM1, MMP16, CACNA1F, ELAVL2, FZD1, MICALL2, POGZ, EDEM1, SAMM50, GNG12, NKX6-2, RIC1, FAM169BP, BORA, PRDX4, CLVS1, CDH18, ZDHHC14, PRRT4, GPR3, C2orf80, ADA,
TMCO1, RCAN1, VCF1, KAT7, SNX8, SRA1, FIBIN, SLC4A5, LIPA, SPHKAP, ACTRT1, POSTN, ALOXE3, OAZ2, NLRP13, ZC3H12A, SUGT1, ESX1, PRR16, SEMA6B, PPIP5K1, LAYN, TPRN, IDH3B, KCNF1,
USP10, USP48, FUBP1, SNN, IRX2-DT, ADCY6, NKAP, SERPINA9, KCMF1, OTOS, POLB, NARS1, PHF6, MRPL47, ANKRD34C, SLC22A8, PTPN2, ADNP, CRYBA2, GJB3, SRSF6, ARHGEF9, ANKRD50, HAND2, SCN3B,
ZNF804B, AHCTF1, RPRD1A, BIK, KRTAP4-1, PSMD10, TAX1BP1, NANOS3, COL5A1, ARHGEF28, CEP43, ACADM, G3BP1, GFRA1, H2AZ1, MORF4L1, RBAK, C11orf52, CCNP, PIGP, SSR4, MEOX1, TPPP3, RAPGEF6, CPLX3,
TLR9, SSTR3, SYTL1, IMPG1, PPFIA1, PCCA, BIRC6, PDS5B, PLEKHA3, SAMD14, MYORG, LANCL1, CALM1, NLRC5, PCMTD2, LRRC56, ENOX1, VWA7, KRT85, HDAC11, GSG1L, LAPTM5, MRPS10, BANF1, XIAP,
UBN1, NRF1, ZBTB21, JAGN1, IPMK, ABCA13, UCP1, ACTRT2, GRXCR1, CDC42BPB, MDGA2, STX8, LGI4, SLC1A3, MELK, KPNA4, CITED2, PPP1R27, ZUP1, APLP2, MRPS25, UBC, TRAT1, FAM216A, ADAM22,
CTSH, CECR2, RPL3, STAU1, POPDC2, CEP350, TRPM3, UNC119, DDX6, HIRIP3, PAPSS1, STRADB, VAPB, PTGDR, SIK2, POLD4, POLI, THYN1, PDXDC1, MED8, NASP, AQP7, LPGAT1, SLITRK4, IGF2R,
CDC25B, CDV3, MED16, RAB33B, NME6, HAPLN4, CATSPERQ, CBFA2T2, NKX2-3, MYL7, HCFC2, ST8SIA2, ITPRIPL1, ZNF570, SLC36A1, RNASEL, PGBDF, ELK3, DYNC1LI2, CCNG1, RPS27L, TMEM170A, ARFGEF2, UBFD1, DUSP2,
NADK, ANP32A, TMEM115, HAAO, PANX2, CEP57, RASEF, TRIM26, ZNF831, USP31, GSTM5, MLLT3, KRTAP10-11, AL359878.1, SFXN3, SNHG28, LRRC25, GABPB1, KCNJ9, SULF2, PPP1R21, FAM25A, LDB1, GLIPR1, GNB4,
MCL1, REM1, A2M, STK33, SUPT5H, NLRP4, DOC2A, RTL5, ARPC5L, ORC4, ARMCX4, GRSF1, CRYAA, NRBF2, GLI3, SPOCK1, RIPK4, ADARB1, SLC45A4, AP1S2, RBMS1, CD1E, GABRA6, COL22A1, TATDN1,
CD151, KLHL31, DENND1C, FLJ27365, USPL1, PSEN2, ANOS1, MTX3, SEPTIN2, ZNF391, ECHDC2, RRAGD, MIPOL1, ADA2, MDH2, CDS2, CRNN, FAM124A, NTSR1, ZBED3, TXK, NOP53, KIF20B, RIMBP2, ALDH1L2,
COQ10A, TMEM52B, PON1, SH2D6, DAB2, IL23A, RAB35, FGD6, KLHL13, GKN1, UBQLNL, PC, ZFP36L1, KRT27, LORICRIN, CAPG, COPS8, SPINDOC, SCNN1A, MATR3, RBM42, CDKN1B, FOXK2, TMEM139, STYK1,
VIPR2, SLC1A1, MEF2C, GPR61, OXSR1, LUZP2, ITSN1, ZNF580, RAI1, LAMTOR5, TMPO, CYYR1, FAM168B, PRODH, BAALC, TRIM44, HHIP, PADI1, NIPSNAP2, FZD3, EBNA1BP2, TTC39A, VSIG1, NAV2, CFTR,
GSK3A, SLC18A3, VSIG4, GSK3B, INAVA, CASQ1, DOK4, NFIC, GABBR1, RELL2, BAG1, PLN, ADGRL3, ZFP90, P3H4, CHRM3, UBASH3A, BEST2, APOC4, CENPE, PKD2L1, PCBP3, ELN, ARL1, CMC2,
CCL22, BLTP3A, USP15, MLANA, ABCB9, ACE2, IL21R, PSPC1, PHYHIP, RSBN1L, PTPRM, SPOCD1, KCNB1, KIAA1549, SENP3, OFD1, SOX11, TNP1, DCAF10, ZNF335, LDOC1, GNAO1, USP1, RAP1B, APOC4-APOC2,
CXCR3, RBM12, SPINK5, HOXA2, EFR3A, BCAT1, CABS1, HPS1, ADCYAP1R1, HUNK, RUNX2, FJX1, S100A4, HECW1, FATE1, ACRV1, CDH22, UBA7, SC5D, GNPDA2, TFR2, NFIA, GPR37, SPAG7, CTBP2,
MAD2L2, TSC22D1, CXCL9, KCNJ11, PAIP2B, ANAPC5, CRYBB3, SPINK6, NCOA7, PNPT1, ZNF286B, OLA1, KRTAP8-1, CCDC77, TNFSF10, IGSF1, USP16, TMCO2, SLC25A4, MAFG, PRRX1, STT3A, GET3, AP3S2, ZNF341,
CBLN3, RHOXF1, CGNL1, SAXO2, ZSCAN22, CLDN1, YTHDF3, STRN4, LCK, CASP14, HYOU1, SHROOM4, TENT4B, SKP1, PDLIM1, AMD1, TBCCD1, KRTAP11-1, NOVA1, ATP6V1G2, NCAM1, CDX2, GXYLT1, UBA52, STK11IP,
LIPC, CXCL17, ART3, ZHX2, DCLK3, CSTA, SATB1, NUP153, ZDHHC7, ADRA2B, HMGN4, ABCD2, EMILIN2, PTPN22, AMN1, QARS1, ANO3, TMEM126B, TRAM2, MBNL1, GPER1, POLR3D, PAGE4, PRKAA1, DDN,
TXNDC17, PAX8, BMPR1A, SMNDC1, ZC2HC1A, ERGIC2, CCDC117, AP005482.1, KIAA1210, CACYBP, MMADHC, LMCD1, GRM7, CTNNA3, PAQR4, AK4, LINC02312, KXD1, COL8A2, SERPINB3, SF1, SH3GLB1, CYSTM1, CENPB, GJB4,
TOP1, E2F3, STXBP5L, P2RY1, CIBAR2, AQP12B, STAG3, PEF1, PDRG1, EHMT1, SPATA17, AMFR, TCEA1, TSPAN12, DNAJB2, RFX3, ZNF783, ABCA12, APOC2, DENND1A, TEFM, TMED1, ZBTB47, KRT13, TRAPPC3,
GPRASP3, SELENOW, RNASEH2B, HERPUD1, DEFB123, PKM, DIAPH2, DMD, CELF2, FAM110D, HBM, PLIN2, POLR3F, KLHDC10, TMEM237, PLEKHH1, TG, SFN, CBX2, C9orf38, KPNA1, SMIM17, VPS36, MRPL52, PPM1A,
GPR155, RIC8B, GABARAP, SIRPA, ANKRD34B, PRDM11, VPS37D, CPM, WWC1, TIGD2, TMEM81, IGSF11, DLGAP3, SMC1A, ZNF510, NUDCD2, CLEC4G, ZCCHC12, NEFM, TSPAN3, CASR, DSCC1, CAVIN3, CABYR, OSGIN2,
PLA2G4C, GLRA2, PRPS2, CYP3A7, SLC1A2, FOXF1, RRAGC, ZNF423, CTD-2054N24.2, TESK1, KRT76, KY, CHAMP1, PI15, SLC25A47, PHB1, ZNF275, PMP2, SLC22A7, LCN15, KRT24, CLU, ARHGEF17, PEG10, LRRTM4,
SPCS2, BSND, TUSC2, TTLL4, G6PC2, INPPL1, GJA1, CCNDBP1, APOA4, TCN1, COL12A1, COX7A1, SLC43A2, BPIFB4, ARL6, SESN3, TMEM201, SEC24D, TIAL1, WDR27, HEPACAM, SLC38A12, CDH7, IPO5, RPL12,
NIBAN2, NYNRIN, TMEM88, DEFB129, CHRNB4, GPR108, SLC46A3, ADCY4, RBFOX1, REXO5, ATP11B, PDGFD, HPGD, ARMCX3, KMT5B, WNT6, SRL, TSEN34, PRMT8, UBE2G1, RPS17, ESM1, ADCK1, SERPINH1, NEGR1,
RNASE12, SLC24A1, ARMCX6, SERPINB4, HTR6, FOXM1, NUP98, PSMB7, KLHL23, AGBL5, GOLT1B, METTL24, RNF150, C16orf90, REM2, FABP3, UQCC2, GART, MAP3K4, DEK, TNFRSF18, IMPDH2, EHBP1, NOMO3, ZNF385B,
SBDS, CLEC4F, GUCD1, LMTK2, PLAU, WHRN, PPFIA2, SPINK7, IFITM3, FBXL20, TPD52L2, FBXO2, HNRNPL, SLC30A10, TMEM106A, ZNF2, AMER2, CASP2, FDPS, GOLIM4, MAGT1, VIM, VSIG10L, SHROOM1, RBMS3,
HNRNPA1, CD52, LRSAM1, TAC4, LIG1, SEC63, PARP8, JUN, PRADC1, LOXHD1, TRDMT1, NICN1, ADH1B, PAX9, PRKAB1, CA10, PRR5L, SLC12A4, PHACTR2, PIK3R6, CLSPN, ASPNAT, VEZF1, NSD3, SCPEP1,
MGAT4D, PNMA3, ATXN7, SNAPIN, CRKL, ABITRAM, MAPK8IP2, ANKHD1, GMPR2, ACAP2, FLRT3, ZNF574, SCGB1A1, EMC4, DNLZ, CDC42SE2, ADAMTS19, FAHD2A, ZNF768, YWHAZ, CACNG7, AIMP2, SMLR1, CCM2L, CENPT,
ELMO2, STX18, AP3M1, ZBTB46, KCNK15, RASSF4, SYT1, OGN, IMPACT, UPF3B, EMX2, SLC24A4, ENTPD4, PRTN3, SRF, YEATS4, DMRTA1, BEND4, PALLD, AHSA2P, AP2B1, GPRASP2, JOSD2, S100A2, DEAF1,
HP, MFHAS1, KIAA2013, PPP2R1B, BEAN1, EHMT2, NACAD, CASZ1, NDUFS7, LBP, TOR1AIP2, FAM217A, IPO7, SCIMP, GPR137, ATP11C, PIK3R1, ANGPTL3, FEN1, C1QTNF5, RPLP1, CCNK, TMEM268, ANKRD22, B3GNT7,
TMEM50A, LRRC19, RASGEF1A, MYO7B, TRAPPC6A, LIMA1, AQP12A, PRR19, NREP, TEX261, ADPRH, PRXL2C, MBTPS1, AQP2, PNISR, CASP4, DCP2, AFAP1, VIRMA, WDR47, ADAMTS10, KHDRBS1, CLMP, TRPV4, MYPOP,
CYB561, SCGB3A1, SACK1C, ARID3B, USP47, ZDHHC22, PSMC4, PDCD10, OPHN1, SIM2, DHX15, GKAP1, CLIP3, EPB41L4A, ELL2, KRT78, ZSWIM1, CHMP5, FOS, PHB2, LRRC7, PRELID1, UBAP2L, HIPK1, FOXO4,
ORM2, TDRD3, CPXCR1, RLIM, STX3, RTN4, TMEM234, TENT5C, SDCCAG8, NAV1, RTL8C, PRIMA1, TRAPPC12, CTBS, RBP7, KHDRBS2, PAX2, TMC4, ISLR2, PAWR, ARMH1, GAPDH, ORM1, GPRASP1, LINC01620,
TFAP2B, PPM1F, KRT10, AMPD3, IFITM1, INPP1, CD53, EHD4, TUBB, RTL8B, GAREM1, GK, ENC1, ECEL1, DENND2B, EME1, KRT4, RPAP2, FRMD4B, CDKN2A-AS1, TRPC3, UCK1, CEP295, USP33, ASB13,
SATB2, ENDOD1, EXOC5, GOLGA7B, INTS6, CHP1, OIT3, SLC10A3, CSN2, CCNT1, HELLS, CDCA8, SEC24A, KTN1, ARHGAP1, CLDN3, TRIM54, CTSO, TMEM53, FOXN4, GBE1, CFP, ARPIN-AP3S2, SREBF2, FAXC,
FAM8A1, RPP14, ROM1, SYNPO, ESYT2, BBC3, EFEMP1, EFNA4, TMEM97, CDKN1A, ENSG00000258417, XRN1, MYOZ1, UBE2D3, IL17RA

microRNA family: miR-325-3p
